Compound: AG-527
Species: Homo sapiens
Database: DGIdb

Targets (9):
- CBX1 (chromobox 1): DTC
- BAZ2B (bromodomain adjacent to zinc finger domain 2B): DTC
- EHMT2 (euchromatic histone lysine methyltransferase 2): DTC
- KDM4E (lysine demethylase 4E): DTC
- POLH (DNA polymerase eta): DTC
- CYP3A4 (cytochrome P450 family 3 subfamily A member 4): DTC
- MPHOSPH8 (M-phase phosphoprotein 8): DTC
- KDM4A (lysine demethylase 4A): DTC
- HSD17B10 (hydroxysteroid 17-beta dehydrogenase 10): DTC
